adult Malpighian tubule
Drosophila melanogaster, FlyBase phenotype annotations (phenotypic class, or the anatomical structure affected)

Malpighian tubule of the adult. It is very similar to that of the larva, except that the initial segment of the anterior tubule is much smaller in the adult.

Identifier: FBbt:00005725
Parent terms: is a Malpighian tubule; part of adult excretory system
Child terms with annotated genes: adult Malpighian tubule segment (4); adult specialized Malpighian tubule cell (4)

Genes whose perturbation gives this phenotype (12):
- for (foraging): for<s> PMID:15235005
- mat (materazzi): mat<SK1> PMID:32075729
- Alp4 (Alkaline phosphatase 4): Alp4<c232> PMID:10628988
- CG10939 (uncharacterized protein): CG10939<5a> PMID:31364377
- puml (pummelig): puml<1> PMID:31164391
- Ras85D (Ras oncogene at 85D): Ras85D<ΔC40B> (somatic clone) PMID:20432470
- BicC (Bicaudal C): BicC<5> PMID:28406902
- p38b (p38b MAP kinase): p38b<156A> PMID:32075729
- sav (salvador): sav<3> (somatic clone) PMID:20432470
- Dh44 (Diuretic hormone 44): Dh44<E1> PMID:32075729
- Fas2 (Fasciclin 2): Fas2<EB112> PMID:27072072
- scrib (scribble): scrib<1> (somatic clone) PMID:20432470

Further genes annotated to more specific terms (4):
- hbs (hibris)
- ct (cut)
- sna (snail)
- byn (brachyenteron)
